Thiamine Metabolic Pathways WP4297
Homo sapiens, Enrichr library WikiPathway 2023 Human

Set type: genes taking part in a curated pathway
Resource: https://www.wikipathways.org/

Genes (9):
- BCKDHA (branched chain keto acid dehydrogenase E1 subunit alpha)
- BCKDK (branched chain keto acid dehydrogenase kinase)
- OGDH (oxoglutarate dehydrogenase)
- PDHA1 (pyruvate dehydrogenase E1 subunit alpha 1)
- SLC19A2 (solute carrier family 19 member 2)
- SLC19A3 (solute carrier family 19 member 3)
- SLC25A19 (solute carrier family 25 member 19)
- TKT (transketolase)
- TPK1 (thiamin pyrophosphokinase 1)
